# protein binding, bridging

Organism: Homo sapiens
Source: Harmonizome dataset GO Molecular Function Annotations 2015
Set type: molecular function

The binding activity of a molecule that brings together two or more protein molecules, or a protein and another macromolecule or complex, through a selective, non-covalent, often stoichiometric interaction, permitting those molecules to function in a coordinated way. (Gene Ontology, GO_0030674)

Genes (134):
ST13, BIN3, GRB10, SKAP2, VPS18, SRC, LORICRIN, SLC9A1, AP2S1, NCK1, SHC1, CNKSR1, GRB7, CD28, SLA, ARHGAP1, ARHGAP4, LASP1, CHN1, FCRL2, COL11A1, NUFIP1, ABI2, SORBS2, PTPN11,
SDCBP, AP2B1, TRDN, FGG, MMS19, GAS2L1, TJP2, SLA2, PSMC6, ADAP2, BAIAP2, ARHGAP6, CNTNAP1, FKBP4, AP2A1, BLNK, PPP4R2, GRAP, GAB1, CRADD, FLRT2, CHN2, WWC1, GRB14, ANK3,
EPS8, FGA, HSH2D, ANK2, RUSC1, EVPL, TOB1, SH2D1A, GRB2, SH2B2, CRKL, PICALM, AP2M1, NCK2, ANK1, GAB2, RAD50, NEFH, FGB, SH3BP2, TCAP, SORBS1, BCL3, SOCS2, COL8A2,
STAM, MEN1, SPRR1B, NEFL, DAB2, IRS4, TEX261, SH3BGRL, SH2D3A, CSTA, COL1A2, TRAT1, COL19A1, SH2D1B, ITSN2, STUB1, STX1A, SPRR1A, FSCN3, FSCN1, COL14A1, FRS2, LAT, PAG1, CBX5,
STAP1, SH2D2A, CNTLN, CRK, FLRT1, BICD1, HIP1R, PIK3R1, NMD3, CLNK, IRS1, GATAD2A, IVL, SH2D3C, FBXW7, AP2A2, HIP1, FLRT3, TIRAP, SKAP1, FSCN2, COL11A2, TP53BP2, VAV3, GRAP2,
DOK2, DSP, SHB, FRMD4A, ANXA1, LDLRAP1, OBSL1, KHDRBS1, SH3BGR

Link: http://amigo.geneontology.org/amigo/term/GO:0030674
